GO term: meiotic cell cycle process involved in oocyte maturation
Species: Gallus gallus
Database: Gene Ontology annotations
Description: Any meiotic cell cycle process that is involved in oocyte maturation.
Identifier: GO:1903537
Parent terms: is a meiotic cell cycle process; part of oocyte maturation
Aspect: biological process
Evidence codes: IEA electronic annotation

Genes annotated directly (2):
- NPR2 (natriuretic peptide receptor 2): involved in, IEA
- NPPC (natriuretic peptide C): involved in, IEA
